GO term: L-ornithine catabolic process
Species: Rattus norvegicus
Database: Gene Ontology annotations
Description: The chemical reactions and pathways resulting in the breakdown of L-ornithine.
Identifier: GO:0006593
Synonyms: ornithine breakdown; ornithine catabolism; ornithine degradation
Parent terms: is a ornithine metabolic process; is a amino acid catabolic process; is a non-proteinogenic amino acid catabolic process
Aspect: biological process
Evidence codes: IEA electronic annotation; ISO sequence orthology

Genes annotated directly (1):
- Otc (ornithine transcarbamylase): involved in, IEA; ISO
